Organism: Canis lupus familiaris
Source: Gene Ontology annotations
Aspect: biological process
Evidence codes: IBA biological aspect of ancestor; IEA electronic annotation

Genes annotated directly (4):
- PHETA1 (PH domain containing endocytic trafficking adaptor 1): involved in, IBA; IEA
- PHETA2 (PH domain containing endocytic trafficking adaptor 2): involved in, IBA; IEA
- SNX27 (sorting nexin 27): involved in, IBA; IEA
- REP15 (RAB15 effector protein): involved in, IEA; IBA

Genes annotated directly: involved in, IBA (5):
- NSG1 (neuronal vesicle trafficking associated 1)
- NSG2 (neuronal vesicle trafficking associated 2)
- SNX16 (sorting nexin 16)
- SNX17 (sorting nexin 17)
- SNX31 (sorting nexin 31)

Genes annotated directly: involved in, IEA (5):
ARFGEF2, EHD3, LMTK2, PLEKHA3, PLEKHJ1

Further genes annotated to more specific terms (8):
- PEX1 (peroxisomal biogenesis factor 1)
- PEX10 (peroxisomal biogenesis factor 10)
- PEX2 (peroxisomal biogenesis factor 2)
- PEX12 (peroxisomal biogenesis factor 12)
- PTPN1 (protein tyrosine phosphatase non-receptor type 1)
- CTSD (cathepsin D)
- SORL1
- PEX6 (peroxisomal biogenesis factor 6)

GO term: receptor recycling
The process that results in the return of receptor molecules to an active state and an active cellular location after they have been stimulated by a ligand. An active state is when the receptor is ready to receive a signal.
Identifier: GO:0001881
Parent terms: is a receptor metabolic process
Child terms with annotated genes: protein import into peroxisome matrix, receptor recycling (5); insulin receptor recycling (3)
